# zonula adherens

Organism: Homo sapiens
Source: Harmonizome dataset GO Cellular Component Annotations 2025
Set type: cellular component
Association: gene-cellular component associations from curated gene annotations
Measurement: association by literature curation

A cell-cell adherens junction which forms a continuous belt near the apex of epithelial cells. (Gene Ontology, GO_0005915)

Genes (7):
CAMSAP3, JUP, KIFC3, NECTIN2, PLEKHA7, SORBS1, VCL

Link: http://amigo.geneontology.org/amigo/term/GO:0005915
